Organism: Mus musculus
Source: RegNetwork

Targets (3):
Ssbp2, Ssbp3, Ssbp4

Regulator: Ankrd32 (SMC5-SMC6 complex localization factor 1)
